# BC003331

Organism: Mus musculus
Source: miEAA, miRTarBase mature

microRNAs (5):
- mmu-miR-129-5p
- mmu-miR-301b-3p
- mmu-miR-340-5p
- mmu-miR-488-3p
- mmu-miR-7b-5p
